SLA (Homo sapiens): relations recorded in MSigDB transcription factor motif sets

SLA has its expression controlled by MAF; POU2F1; RORA; RUNX1; STAT1; STAT2.